Disease: Primary biliary cirrhosis
Species: Homo sapiens
Database: DisGeNET, all sources
UMLS: C0008312
Class: Disease or Syndrome

Score 0.3 or more (47):
IL12A, SPIB, ABCC2, IL12RB1, NOS2, MMEL1, TNFSF15, STAT4, NFKB1, POU2AF1, IRF5, CLEC16A, TNPO3, IL7R, TNFRSF1A, TYK2, DENND1B, ABCB4, SLC4A2, ALB, CD80, CXCL10, NFE2L2, TGFB1, CXCR5,
HIF1A, IL12B, LOX, LOXL2, CXCL9, NOS3, KEAP1, SLC51A, CD3D, ENTPD2, CDH5, MAPK14, ICAM3, IGFBP1, KRT7, RELA, CCL5, ABCG2, NSA2, UBD, CYGB, SLC51B

Score 0.1 to 0.3 (107):
IL4 PPARGC1A ACE HAMP AGT AQP4 COL1A1 CCN2 DAG1 HMOX1 JAK2 MAS1 MMP2 MMP3 MMP9 MMP13 REN RPS6KB1 VEGFA PDE5A MAP3K14 SLCO1C1 ACE2 HHIP CPEB1
HLA-DPB1 IL12RB2 IKZF3 HLA-DRA IL16 PRKCB SYNGR1 IL21R GSDMB ORMDL3 ZPBP2 TNFSF8 CD58 COL17A1 CTLA4 CYP21A2 DGKQ DDX6 DLAT ARID3A EIF4E GLI3 GRIK1 HLA-DRB1 IL10
LTBR MANBA MAPT NAB1 NSF PAX3 MED1 PSMD3 RAD51B RPL3 ATXN2 SKIC2 SP100 STAT1 TNF VDR WNT3 TP63 RPS6KA4 ELMO1 SH2B3 DLEU1 TSBP1 PLCL2 PLCB1
DELEC1 TIMMDC1 CDK12 CNTN5 TMEM39A ARHGAP31 SLC22A23 PRDM16 FBXL20 EXOC3L4 RMI2 RBM45 PRICKLE1 LINC02210 SPPL2C SDK1 SLC17A8 STH CCDC88B KANSL1 PSMG4 MAPK8IP1P2 KANSL1-AS1 MAPK8IP1P1 LINC01100
MAPT-AS1 MAPT-IT1 EIF4EP2 IL12A-AS1 TSBP1-AS1 LINC02210-CRHR1 LINC02820

Score below 0.1, mostly text-mined (324):
IFNG, NUP210, CDKN1A, PML, TLR4, FOXP3, IL17A, FGF19, BCL2, CD40LG, CDKN2A, CYP7A1, DLST, GPT, HK1, HLA-DOA, IL1B, CXCL8, OGDH, PPARA, ABCB11, SQSTM1, ALPP, ATHS, CD14,
CD19, CD40, DBT, ATN1, GGT1, HGF, HLA-DQA1, ICAM1, IL2, IL5, PDC, ABCB1, SLPI, TRIM21, PDHX, TNFSF11, NR1I2, CCL27, TBC1D9, ATRNL1, PTPN22, PDLIM3, NAT10, SLC12A9, ASRGL1,
MIR21, MIR506, GGTLC5P, GGTLC3, GGT2P, GGTLC4P, APOE, C4A, C4B, MS4A1, CD86, CD79A, CDKN1B, CCR5, CTSZ, CX3CR1, CYP3A4, FBL, ESR1, ESR2, GABPA, CXCR3, GTF2H1, HLA-A, HLA-DRB3,
HNF4A, HSPD1, IL2RA, IL7, LGALS3BP, NRAS, POU2F1, SLC10A1, SLC10A2, SLC22A1, SULT2A1, TGFBR2, TLR2, TP53, CDR3, SOCS1, ABCC3, XPR1, NR1H4, SLCO1B1, KHDRBS1, BTG3, NUP62, B3GAT1, DCTN4,
NELFCD, KRT20, KLHL1, IL21, KLHL12, GGTLC1, GPBAR1, SYCE1L, C4B_2, LOC102723407, LOC102724197, LOC102724971, H3P10, ABCA1, ABO, ACTB, ANXA2, ANXA11, AIRE, APEX1, FAS, FASLG, ABCC6, AREG, ATM,
BCL3, BCR, BHMT, BRCA1, DDR1, CD1C, CD1D, CD28, CD74, CFTR, CHRM3, CHUK, CCR7, CNGB1, COL9A3, CYP2D6, DEFB1, DEFB4A, NQO1, DMBT1, DNASE1, DNMT1, FH, FOXO1, FOXO3,
LRRC32, GATM, GLB1, NR3C1, GSTM1, GSTM2, GZMB, HLA-B, HLA-DPA1, HLA-DQB1, HMGB1, IFI27, IGF1, IGHG3, IL1A, IL1RN, IL6, IL13, IL18, ISG20, ITGA1, ITGA5, ITGAL, ITGAV, ITGB2,
ITIH4, KRT18, L1CAM, LAMP1, LEP, LGALS3, LORICRIN, LPA, LRP1, LTA, CD180, SMAD2, SMAD3, MBL2, CD99, MIF, ABCC1, MYD88, NFYA, NOTCH1, DDR2, TNFRSF11B, OPRM1, PDCD1, PDGFB,
PDK4, SERPINA1, PIK3CA, POLR2G, PPARG, PRF1, PSMA4, PSMD9, PTGS2, RDX, S100A12, SERPINB3, SCTR, CCL11, CCL20, CCL24, CXCL12, SLC25A1, SOAT1, SPINT1, SPP1, SRY, STAT3, STAT5A, STAT5B,
TFF3, TGM2, TLR3, TPMT, TNFSF4, UGT2B4, VCAM1, WNT2B, PRRC2A, FOSL1, KMT2D, CDK2AP1, NR0B2, RNASET2, TNFSF10, TNFSF9, TNFRSF11A, IL18R1, WASF1, HAP1, EBAG9, KLF4, SLIT2, NTN1, HDAC9,
KMT2B, NR1I3, DGCR2, EBI3, KLRG1, CALCOCO2, ABCC4, CCL26, CIB1, ZNRD2, GNLY, DCTN6, TNFSF13B, RIPK3, PDZD2, ICOSLG, SLC44A1, CLDN14, SS18L1, INTU, AGO2, IL37, HPGDS, SLCO1B3, TRBV10-1,
CD274, ICOS, SCHIP1, TBX21, CD207, SOST, TMED7, IL23A, TLR9, SIAE, PDP1, RBFOX1, DPP8, ITLN1, PRPF40A, WDR11, POGLUT1, JPH3, COG6, MARCKSL1, TIPE2, VTCN1, AGBL2, WLS, PPP1R2C,
PNPLA3, PDCD1LG2, JAM3, PRAM1, NBPF3, DPP9, SP140L, DBA2, FCRL3, CTHRC1, LRG1, LINC01193, TICAM2, MIR155, MIR197, MIR210, MIR223, MIR425, MIR505, SPATA31A3, DEFB4B, TMED7-TICAM2, LINC02605, H3P23
